# multi-organism membrane organization

Organism: Homo sapiens
Source: Harmonizome dataset GO Biological Process Annotations 2015
Set type: biological process

A process which results in the assembly, arrangement of constituent parts, or disassembly of a membrane, involving more than one organism. (Gene Ontology, GO_0044803)

Genes (17):
- CHMP1B (charged multivesicular body protein 1B)
- CHMP2A (charged multivesicular body protein 2A)
- CHMP2B (charged multivesicular body protein 2B)
- CHMP4A (charged multivesicular body protein 4A)
- CHMP4B (charged multivesicular body protein 4B)
- CHMP5 (charged multivesicular body protein 5)
- CHMP6 (charged multivesicular body protein 6)
- GAS6 (growth arrest specific 6)
- HYAL2 (hyaluronidase 2)
- LRSAM1 (leucine rich repeat and sterile alpha motif containing 1)
- MITD1 (microtubule interacting and trafficking domain containing 1)
- NECTIN2 (nectin cell adhesion molecule 2)
- PDCD6IP (programmed cell death 6 interacting protein)
- TSG101 (tumor susceptibility 101)
- VPS4A (vacuolar protein sorting 4 homolog A)
- VPS4B (vacuolar protein sorting 4 homolog B)
- VTA1 (vesicle trafficking 1)

Link: http://amigo.geneontology.org/amigo/term/GO:0044803
